ZNF24 (zinc finger protein 24)
Homo sapiens, ChEA3 tissue library, innate immunity

Content: genes co-expressed with the factor in samples of this tissue

Co-expressed genes (300):
PPP4R3B, ANKRD17, USP34, CHD9, ZC3H11A, TRIM33, TASOR, PIK3C3, U2SURP, RBM26, KIF5B, PPP1R12A, KMT2C, ZNF518A, MINDY2, ZNF644, EIF4G2, SMARCAD1, TMX3, PHF20L1, ZNF621, TBL1XR1, BRD10, GATAD2B, IREB2,
ZNF148, ZMYM4, RAB3GAP2, GCC2, LCOR, SECISBP2L, KRR1, RBM27, CHD4, PHC3, PRRC2C, NR2C2, SCAF8, ZNF776, ERGIC2, PRDM10, TAF1, CHD8, ERCC6L2, USF3, SOCS4, RIF1, ZFR, POLR2B, LATS1,
TRIP11, SLMAP, SF3B1, DDX17, HYCC2, RFX7, SP1, MKLN1, RANBP2, XPO1, PRPF40A, LMAN1, TCERG1, ZNF146, SMG1, UTP14C, SIKE1, CPSF2, GABPA, RLIM, USP37, DLG1, STAM2, MBTD1, NIPBL,
BPNT2, AGO3, TTC14, RBM12B, CASP8AP2, BCLAF1, KIAA1143, TAOK1, NARS1, ARFGEF1, MON2, QSER1, DPY19L3, FRYL, ZBTB35, GTPBP10, PBRM1, UBXN7, BRWD3, PRP4K, RBMX, HP1BP3, MRTFB, ROCK1, CSDE1,
CHD6, CBR4, ATL2, ZNF12, ZNF229, MED23, THRAP3, MAN1A2, TPR, DCAF10, PHIP, INTS6, LRRC58, TMOD3, MYSM1, DCAF17, DBT, MFAP3, RNMT, DNAJB14, ZNF609, LONRF2, BDP1, HBS1L, WNK1,
REST, PDS5A, CNOT6, SLTM, CTCF, RBM33, ALG10B, TRAPPC8, CELF1, PRR14L, SUDS3, RO60, MRPL42, EP400, GOLGB1, SENP6, ZNF772, SRP72, TNRC6A, PHF3, CDK13, N4BP2L2, RPRD1A, SMC5, PRKAR1A,
DDX6, NF1, MED1, HIPK1, UBR5, MDN1, ANGEL2, BIRC6, BIVM-ERCC5, HUWE1, ANKRD12, ZNF264, ZNF197, TARS1, RALGAPB, ZHX1, SRSF10, ZMYM3, TTC17, HELZ, ESCO1, NHLRC2, GAPVD1, FRS2, ARID4B,
SMARCC1, NEMF, USP9X, SRBD1, CLPX, PANK3, ZC3H14, UBE3A, DPY19L4, AP3M1, EIF4B, ZKSCAN1, AVL9, GTF2I, NUDT4, HOOK3, ROCK2, TOPBP1, SETD2, MTF2, ZRANB2, ZSCAN29, CCAR1, MTDH, SIN3A,
SON, ZBTB44, ATG2B, RANBP6, ZNF254, TMF1, G3BP2, LCORL, HMGXB4, ASH1L, UBN2, PUM2, HERC1, CUL5, IMPACT, SMAD4, TCF20, MIB1, PIKFYVE, XPOT, VPS13A, VIRMA, FRY, PPP6R3, FUBP1,
ANKRD36, ARID4A, ITPRID2, ZNF260, SLC25A36, SUPT20H, DYRK1A, OBI1, ATXN2, CAPN7, AKAP9, SPTLC1, ZRANB1, BBX, NAPG, CLASP1, TNRC6B, DHX36, UBE4B, SP3, GSTCD, CTC-471F3.5, ZMYM2, TNPO1, CBL,
EIF5, LARS1, KPNB1, ZNF638, ZNF292, ANKIB1, GPBP1L1, ZNF587, BAZ1B, HECTD4, EPM2AIP1, ARIH1, LIG3, UPF2, ASS1, HS2ST1, CDK6, CNTNAP4, DCAF1, BLTP1, RFC1, NEK4, UGGT1, THOC2, WDR44,
RNPC3, SMCHD1, STK38L, HSPA13, KMT2A, ICE2, MED13L, THUMPD1, LMBRD2, MIGA1, KAT6B, RALGAPA1, STARD4, SRSF1, DIS3, MED13, ADD3, MARF1, FBXW2, TRUB1, ZNF484, LARP1, DMTF1, ANKRD13B, RNGTT
